# shoot (part 2 of 2)

Organism: Homo sapiens
Source: Harmonizome dataset TISSUES Text-mining Tissue Protein Expression Evidence Scores
Set type: tissue
Association: protein-tissue associations from automated text-mining of biomedical literature
Measurement: association by text-mining

A sending out of new growth or the growth sent out: as a stem or branch with its leaves and appendages especially when not yet mature. (BRENDA Tissue and Enzyme Source Ontology, BTO_0001243)

Genes, continued:
UBE2T, DHPS, AKIP1, RNF6, YWHAB, HTATIP2, NOTUM, UBE2E3, DCD, GRIK2, DSC3, NFXL1, MAT1A, NACA, HLA-DRA, DUSP12, C6orf15, ZNF347, TUBA1C, ATP6V0A1, DET1, NFX1, TUBA3D, ZNF346, RBMS2,
ECD, NIPAL4, DNA2, BARD1, IAH1, NARS2, GMDS, TUBA3C, ENTPD4, BTF3, PRR14, TBCD, FPGS, ATAD2, XPC, NACAD, ASPG, SLC30A5, DUSP8, UBE2G2, GAPDHS, MAPK6, NASP, MTERF1, UBE2L3,
NALF2, GSX2, POLR2A, UGGT1, ARAF, PLAGL2, PKP2, MAB21L1, ACACA, PRDX6, UBE2I, IQCH, GIPC1, POU2AF1, SPHK1, RNASET2, ASIC5, MYCL, SQLE, EIF4A2, ENGASE, AGK, UNK, NPDC1, LEFTY1,
PTDSS1, PRM1, ABCC11, DBI, TCF19, TMEM102, AHR, UBE2A, CLPP, BLVRA, CCHCR1, TMEM51, CAMKK2, GANAB, PLEK, BBX, SF1, FBP2, FAM107A, MT2A, FLG2, IDI2, POLR3GL, RHOA, MARCHF2,
SLC35A2, FRMD6, DNM1L, CSTL1, RAPGEF5, ARHGAP21, RPL27A, RPE, ACSM3, EDIL3, SLC6A19, LEFTY2, AKTIP, ZNF335, ILF3, C1D, RPL32, HIP1, CPM, FANCB, PIGP, GJA5, VPS36, POLE, ALDH6A1,
OPN1MW2, PSD3, POLN, MIB2, BIN2, LRP4, HRNR, SDSL, EXOC6B, GANC, DCTN2, RHOC, SAE1, CYP4A22, TNP2, SF3B2, HBG2, ALOX12B, BIN3, CYP26A1, MKRN1, ACOT13, SDHAF3, MAP3K5, TPK1,
SYPL1, ENTREP3, KIFC3, XPO5, FSCN3, SHKBP1, PITPNM1, NSUN2, LYST, PRPF40B, ZFP62, ENDOU, HMX2, SEC13, NTHL1, UCHL3, RAB20, ZNF174, PKP1, MAT2A, FSCN2, DNAJB6, CLPTM1, HIVEP2, ELP4,
GNA12, RPL21, RAD52, WFDC5, HMGCS1, GAGE12I, ATG10, RGS2, PRKCZ, GATA4, RPL9, HMGCS2, SP3, SKAP1, COG7, RACK1, CBY1, IGLV9-49, ERCC4, SLC35B4, SIRT4, RPL29, WFDC12, PLEKHB1, CASR,
PELO, RETNLB, TIMM17A, ERH, RYR2, NDUFA1, DSC2, ZFYVE19, LOXL3, NSMCE2, CYFIP1, CHST8, RPL13, CPA2, CCNK, TAGAP, HMGB2, BCAS2, PEBP4, SUN1, OPN1MW, FBXL15, ZNF675, MEFV, FADS3,
NGLY1, DDX47, CRPPA, SLC27A1, LOXL4, TPD52L1, SDHAF2, CYP4A11, RIPK4, OMA1, IK, STS, CHORDC1, ECM2, ZBTB17, H3C7, H3C8, H3C4, H3C12, H3C11, H3C2, EEA1, TXK, RPL10, ABCC8,
INTU, PHB2, TCTA, PRB1, RPS7, STYX, TUBE1, GCDH, CD2, SLC2A5, PCBP4, RAB2A, RAB23, ACOT7, ADD3, TRIM46, MDM2, SAFB, EIF5A2, AKR7A2, COG8, UBE2C, TST, PNMA1, TPCN2,
IGLV2-8, IL17C, SHROOM2, HEXD, ARHGAP6, NANOG, MAP2K1, CHURC1, RASD1, ATP13A1, CFAP410, CHMP1A, SACK1H, KREMEN1, VTA1, ABI3, AASS, KPRP, TOM1, SEC23A, KCNA6, XIRP2, GFPT2, CTF1, OR3A2,
ANKRD1, HSPA8, KCNA5, CACNB4, UCK2, TOMM20, SLC16A5, RAB28, EIF3H, KLK1, WWOX, KIF22, SCN5A, AMY1C, AMY1B, AMY1A, KCNJ2, RNMT, NUP214, SELENBP1, SARNP, OR10J5, NCK2, MIPEP, PXDN,
GLG1, FXYD1, MYLIP, FAT2, SIX5, SPRY1, NOX4, KCNQ1, GCAT, KRT2, EGLN2, EMD, BDH2, KRT37, RHAG, GALM, ZAN, CDC34, ANXA3, SLC6A3, AMBN, STN1, ELK3, ETV3, CCT5,
KAT6A, CD9, PTP4A3, SIK1, CACNA1G, MAP2K3, STK11, TBX5, SLC16A6, ATAD3C, HDAC5, SLC50A1, MSMB, SLC35E2B, EEF2, PRKACB, GLRA2, AATF, INTS11, HPSE2, GRHL3, CIAPIN1, UBE2S, NKX2-5, BAK1,
SMR3B, LINC00207, MAPRE1, MEF2D, CENPV, KRTAP1-3, CELA2A, ANXA6, SLC4A4, UBE2H, TRIAP1, MAN2A1, FDX1, RFK, ITPR3, ST7, RNF115, NAGK, RPA2, SND1, TMSB4X, AKR1D1, TUBGCP4, H1-8, PCDH11Y,
OGA, CCL24, ARF1, KCNE1, JPH2, LIN9, DCK, ACTC1, CFAP74, SYNRG, PCDH17, ELOVL5, ARHGEF16, CHMP4C, BCO1, PCDH11X, RBM27, CER1, PCDH9, REXO1L1P, CREB3L2, OLAH, PIGB, CNN1, NFE2L2,
RORA, MAB21L2, EZH2, SUGP1, MATN3, DDIT3, CFI, CACNA1H, THBS4, NYX, PCP4, SEPTIN3, SCAMP2, KCNMA1, CA12, SOS2, HDAC1, CASP14, DNAJC15, TMPO, AIPL1, NUDT3, HLF, POLR3B, KCNH2,
FBXO7, GALK1, RABAC1, HDAC4, MNT, KCNJ5, ADD1, SYNCRIP, NFATC4, MYOCD, STC1, AJAP1, KCNJ12, RFC3, CDK9, CREB3L3, EPHB4, PI16, MAGEE1, NSL1, DNAJC6, LRPAP1, HSP90B1, OSTM1, CEP104,
PTMS, KCNC1, FOXD3, VPS52, IGLV2-14, GJB3, KCNJ8, RPS3, GLRX2, TBX18, DNAI1, KHK, TAMALIN, JPH1, RAC2, PIK3CA, ADD2, MTCH2, WNT3, TMPRSS15, PRSS12, AGTR1, SIRPA, SNRPA1, RPP14,
AIFM1, SMCP, CHKB, RBBP7, NIT1, GNAQ, ROBO2, NLN, AHCY, HOXB5, ETF1, PRKD1, TAB1, KLK6, CXCL16, LEMD3, GSK3B, ACP1, FOXRED1, ACRBP, CD58, CDC5L, ANGPTL7, CDV3, PGM2,
CCND2, PSMA6, SYPL2, CLEC17A, FEZF1, PARVA, ANXA11, KCNJ4, LACTB, HEXB, XIRP1, SI, ETV1, ITGB2, HSPB2, OBSCN, AKAP13, TCF4, APAF1, PRKAG2, PALLD, MYC, NPW, ASPRV1, LCMT2,
EIF4E, KCNE2, KERA, SYNE1, OR6B2, IRAK4, CLNS1A, PRCP, SLC45A2, RPE65, TNKS, HMBS, GCNT1, ZFR, MORF4, NR3C2, TRPM4, PDPR, MAS1, F13B, PPIF, GRK2, BECN1, ZNF629, ZNF763,
ZNF501, TIGAR, RECQL4, GZMK, WDHD1, VPS4A, ZNF569, KCNIP2, FICD, ANGPT4, PSTPIP1, MESP1, TYRO3, BMP2K, SSR1, PLA2G2D, LBX1, CACNA1C, PRP4K, ZNF44, MYL12B, NDUFB5, MAN2C1, NOL3, THRB,
ZMIZ1, YY1, TGM3, DYRK1B, PCCA, JAK2, SPTA1, SOX1, TLK1, FAM170A, HRC, DFFA, ABCG4, ADGRE2, PIWIL1, HMX3, GSPT2, IL16, PGA3, PGA4, DIABLO, GRWD1, ITPR1, UTY, KRT34,
NAT9, SEPTIN7, PGRMC2, HSD17B12, AXL, TEK, SOCS2, MAPK7, RAE1, ZNF436, SLC2A4RG, TRO, CTPS1, PLIN5, BCL6B, PRDM16, NPPC, NCS1, STING1, STK4, TSKS, DPYSL3, KRT4, ADRA1D, TMBIM4,
ADCY6, RBP7, TMEM154, PKD1P6, LIPT1, TFR2, PDE4A, AKAP7, AMER1, GATA6, KCNJ3, C4A, KLF15, PPP3CB, CD8B, AADAT, PRKD3, ITCH, NONO, PYM1, CPA1, PLK4, RGS4, ALDOC, PIAS2,
FBXW7, IRX4, RPL35, HINT1, HDAC2, IDE, TAF8, SIN3A, GCLC, ADRA1A, AHNAK2, COPS8, MAPK11, MAPK9, TERF2, ALDOB, AKAP1, THAP3, AKT2, TTC1, CNOT1, SCGB1D1, TNFRSF4, SS18, TRIM72,
CISH, ERCC1, PSMC6, CYTIP, MST1R, SAR1A, TFG, SLC27A5, KCNE3, CCNA1, SNN, PCSK2, DNAJB1, OLFM2, CNTN6, KLF4, LY86, VEZF1, MYPN, TMEM190, TRIM29, CREB3L1, BAIAP2, SLCO1B3, SLAMF9,
EGR1, HIF3A, TWF2, RAP2B, RAB1B, MARK4, NDC1, NRF1, CHRM5, ARF3, CYP2J2, PRDM11, HAX1, TBX20, PCDH18, BIRC3, SLC36A3, FGF5, SERP1, FOXO3, CMKLR1, THBS2, DERL1, MAPK1, DENR,
AMN1, SEPTIN11, ZFPM2, ADIPOR1, ITGB1BP2, BMP10, TAGLN, ATP2A3, CA5A, NEBL, GATA5, SCN1B, TMOD4, PDE4D, SMARCA2, WNT11, RAB27B, ASGR2, CORIN, SLC9A1, SH2D4A, MSI1, RPTOR, VIT, MCOLN1,
UBE2N, ACP7, IFITM5, DUX4L6, IFNL3, SMYD1, SNRPD1, XPO1, PAM, FLI1, RNASE10, HAPLN2, NAA50, PTPN1, SCCPDH, DYRK1A, SKI, CACNB2, ASGR1, LRRC10, ACE2, DYNC1I2, SHC4, MYH3, MTA1,
CDX2, ATP13A3, FOXG1, FBRS, RLN1, TTYH1, SPRR1A, PTX4, CSH1, HOXC6, PTPN3, BEAN1, HSF1, ATP6V0C, FOSB, PTTG1, FREM1, NAIP, GCFC2, PNPLA1, CDK7, FAF2, PTPN11, ALDH2, TMX1,
FKBPL, RGS3, RAPGEF3, PIN4, MYOM1, UBE2D2, SKIDA1, MARK2, ADRA1B, NAV1, DTYMK, KLK11, FPGT, ODAD2, IFNA17, HRK, DERA, PDX1, UCN2, KIFBP, COPB2, PLD5, PDE3A, SCNN1G, CXCL11,
MARK3, GADD45B, POU3F4, PIK3CG, KCND2, APLNR, IRS2, LGALS3BP, ROCK1P1, VDR, ERF, RAPH1, DGKZ, AGRN, KCNAB1, HLA-F, HCG4P11, FGF11, TBC1D4, ITPR2, CHPT1, EML2, NKIRAS1, SCARA3, OSTC,
POU2F3, GCOM1, CERS1, PFKFB1, TRIM55, ASXL1, LOXL2, RPS6KA2, PKD2, CLCN3, GMPPB, CASP2, BTC, FABP9, STC2, ACP4, PCDH7, SLC2A4, PADI4, POPDC2, NBPF15, ULK1, MFN1, CHDH, KCNMB1,
VAX1, HBEGF, CCT4, POPDC1, NPR3, GNA11, TIMP4, RLBP1, ATG7, PDLIM3, IL11, PHB1, PPP6R1, AARS1, CD1A, SELENOS, TBX3, ADIPOR2, MAPKAPK2, TBC1D1, TRIP10, ALPK3, RGS5, EPOR, DAB2,
FHL2, RXRA, GDF15, HSPA1L, STX4, FRAS1, ABCA12, PSG8, AKAP5, CACNA1B, NUP62, ATP2C1, ANKRD22, H1-3, CLDN22, ANXA7, DNAJC7, RPS6KA5, XYLT2, TLR3, DEGS1, RBM20, GNA15, TGFBR1, RAPGEF1,
TCAP, HES3, PSMC3, ATG5, CAVIN4, RNASE7, PAK1, CYP2D6, SCGB2A1, MIA, CDT1, MIRLET7A3, TBX6, HLA-DRB1, STAT1, MMP15, VEGFC, ISCA2, ABCG1, NYNRIN, PLD3, CEPT1, CCL19, SERPINB10, USP18,
XIAP, PRCC, SGCB, GIMAP8, TRPC4, CRB1, RBP3, CXCL13, DUX4L8, ATP7A, PREP, SEPTIN9, KCND3, LDLRAD4, BCL2L13, PROC, MGAT5, SSX2B, HCLS1, RFC1, NR2E3, SLCO1B1, NANP, CACNA1F, ADGRB1,
RAMP2, DLG1, SIRT3, THAP5, APOA2, CLSPN, TAFAZZIN, TBCE, MECR, RERE, ADO, FOXP2, ACLY, EPB42, CYP2A6, PCDH10, PPP1CA, OTOG, RAMP3, EPHX2, PNPT1, MYH13, SLC10A1, NPC1, ANXA2,
EEF2K, TMEM43, KCNQ5, DBF4, KIF5A, DKK3, ETHE1, CRB2, MYLK2, KIAA1549, HPGD, IGLV3-9, NBL1, FSTL1, PSD2, FGFR3, PIK3CB, ADRB3, CTNNA3, BCL2L11, PCSK6, NEDD1, FUT9, NAA20, ATP1B4,
GJA4, PPP2CA, ECE1, AQP9, ZNF469, CHRNA1, SP1, KCNE5, EPB41L1, EHF, TWIST2, PLCB2, SHROOM3, MYL7, SMARCA4, NOX1, SEMA7A, SSPN, TEAD4, EPHA5, FCGR2A, LRP6, PURB, ADM2, SNIP1,
ARNT, AMIGO1, TXNIP, CALHM2, UNG, POLG2, DEFB1, GPCPD1, GJD3, DNPH1, SMARCA1, MYH10, PPP1CB, ACAP3, LRIG2, HYCC1, FRG2B, RGS6, PLCL2, EPHA2, ATP6V1H, RAB43, ZNF354B, KCNK2, FRZB,
CD22, PIGT, IFT80, ATOH1, HAVCR1, URI1, OXCT2, MLXIPL, NAPRT, TMEFF2, SYNE3, GFRA2, MYL11, IRF4, HEXIM1, MYO5B, CCL11, CD24, CAPN15, KCNG2, GRK5, INPP5F, ZACN, COX6B1, FER,
REXO2, PKD1, NOBOX, MISP, FGD4, CLCN2, MTMR14, IHH, PRKG1, PALM3, MAPRE3, CADM3, APRT, SMYD2, TRPM7, TYK2, PPP1R1A, KCNE4, CYBA, SBK1, SIRT2, KCNQ4, CD7, SNRPA, CHRNE,
CYP11B2, NUP188, HLX, CCL22, ATP6V1F, ACTR2, LGR4, CCNT1, TNP1, MYOZ2, IGHMBP2, TRIM54, STXBP3, BMPR1A, CYBB, MAP2K7, IMPA1, LARP1, ITGA7, FCER2, CYB5R5, RETN, ARHGEF12, SIRT6, PPP3CC,
FGF13, CDK8, CLDN6, SLC25A28, GNPDA1, CDK11A, PPP2CB, NRAP, UFM1, ATP6V1E1, NXT1, PLCB1, KLF2, AP2B1, CCR1, EGLN3, PPP5C, ECM1, CACNA2D1, UGCG, PNPLA2, VGLL4, HCK, CD74, CYB5R4,
HSPB6, VAMP3, IL33, TRIM9, KDM1B, TPCN1, BBC3, CT45A1, MARCKS, RRAD, CKMT2, JAK1, KCNB2, KLK5, FNDC1, ATP6AP1, HDAC7, SOX5, ORAI1, NFYB, COL17A1, COX6A1, PHPT1, ERN1, VASP,
SIRT7, PKN1, SBDS, PPP6C, PRDX3, CYB5R1, FERMT2, ARRB1, PCTP, PALS1, MRI1, CYB5R2, DHRS7C, IKBKB, MCM7, PSMA5, PPP1CC, PTPN12, ADORA3, ZP3, GZMM, INSC, RAPGEF4, TBXA2R, OTX2,
CYTL1, VPS29, FAT3, STAP2, MIR21, THRA, AMPH, CRNN, DUOX2, NLRP1, SAV1, ATP1B1, COL10A1, PLA2G6, DUOX1, TMEM182, AGTRAP, JARID2, TLE2, DDX46, HES1, KCNN2, GPD1L, EIF4A3, MRTFA,
CLCA4, S1PR2, FGF21, DR1, PRKCA, RPS12, RNASE2CP, MPZL2, S1PR3, OBSL1, ATP6V0D1, YY2, SRSF10, CREM, POU3F1, CLCA1, SGK1, LIFR, MYBPH, POP4, MPDZ, F2R, KLK8, WNT3A, KLHL2,
CCND3, FBXO25, HCN3, TAL1, IGF2R, RPS8, CLCA2, CPT2, RPS6KA1, PIGH, PNKD, CRIP3, AHCYL2, TRPC5, IMPG1, DYNLT1, SLC3A2, RFC2, SRSF2, TBX2, SFI1, POLB, FGF16, JUND, WDR77,
SPINT1, RESP18, RHEB, HSPBP1, LDHAL6B, TBK1, PPP4C, FOXC1, LRRC39, RHCE, DLEC1, PCM1, XBP1, SMOC2, DPYSL4, SIRT5, PTP4A2, UBTF, BNIP3L, SLC38A2, USP22, ARSH, LMNB1, C9, HAS3,
RNGTT, TCF21, NIPA1, AIRE, LNPEP, MYMK, FADD, POLR1A, AGFG2, CKB, GRAP, IRX5, ITGAX, ATP2B4, PACSIN2, TNS1, GPIHBP1, STXBP4, S1PR1, CYP26B1, NFATC2, FNDC5, PDP1, POPDC3, EIF2S1,
ATF2, SMR3A, CBLIF, EEF1D, NAMPT, DERL3, YKT6, PSPC1, PITX2, RO60, RAB10, RANGRF, NFYA, WDR26, ANG, PCDH8, ABHD16A, E2F1, CIB1, RGS16, FBXL22, MIR133B, RBM24, AOC2, APPL1,
LMCD1, ATP5IF1, CXCL3, AKAP3, BCL2L10, CEBPZ, ESRRA, SCN3B, PURA, ABCA4, SREBF1, ATF4, ORC3, NR0B1, FOXC2, GABARAPL1, IL3, CRABP2, HSD17B6, SOX17, CCN4, AHCYL1, VIPAS39, CCDC9B, CREB3L4,
TFEB, AMPD3, SSR3, HDAC3, CTNNA1, MLF1, DEXI, BTK, IL13RA1, CDH16, BCKDHB, MEOX1, SNHG12, ROBO1, SLMAP, ABCC9, PTK2B, AKAP17A, ZNF224, RBM4, EP300, S100A7, YARS2, MYOZ3, SORBS2,
BCL6, HTR1E, ECHS1, DCLK2, VDAC1, MAL2, TXN2, ARHGAP4, FYN, M6PR, CUTA, PEX10, IRAK1BP1, KRT17, LMAN1, MAN1B1, ZFP14, TPR, DPP6, FAT4, SDC4, SERPINA6, SMTN, COL15A1, PCDH1,
SUV39H1, TDP1, PLA2G7, GIPC2, BIRC2, RAB4A, RIOX2, FOXK1, GPX3, CPA4, TUBG1, EMX2, AGTR2, UNC45B, ETV6, SHE, HSPA5, RNF31, OSM, MYH9, CTRB2, GGN, TXNRD2, LRRC25, PRSS58,
ZNF667, MBL2, CFHR1, SNORA29, ATP6AP2, MX1, RNF13, DUSP6, POLDIP3, COPRS, SIMC1, NOCT, PZP, TXNL1, CDC25C, ROCK2, BHLHE23, GCH1, KCNK3, CSMD1, CTRB1, PCBD1, MSRA, USO1, NARF,
ADSS2, QPRT, BAG3, FCGR3A, PMP2, LSM5, MITF, RPS2, USP5, NR4A1, ASPSCR1, BTAF1, TRHDE, SLC29A1, SMPD2, LCMT1, CYP19A1, CNTN3, KLK7, UQCRFS1, PMCH, HLA-DPA1, FKBP2, THEM5, UTS2R,
POLR1C, CD177, CPT1A, E2F4, ENDOG, PROKR1, PLA2G4A, CTNND1, PLTP, SPPL2C, PTGER4, CDC37L1, NR2F6, RCAN2, DENND4C, FKBP3, RAD23B, PHLPP2, CDA, JDP2, H1-2, CDKN1B, MREG, ANGPTL4, GYPC,
MAPDA, RTN1, WWP1, MYOF, ADAM12, BCL2L2, NNT, SNTB2, CSK, TLE5, SHOX2, RBP1, PRPS2, ABCC2, PDLIM1, RDH8, WNT2, TUFT1, CTH, ATP6V0A2, WEE1, SERPINA3, SFN, ADAM17, PPP1R11,
TANC1, FADS2, PLCG1, TFB2M, RSPO3, RPS14, UNC13B, UROS, PCDHGC3, RALA, CELF1, PKP4, TMC6, TRIM21, C1QTNF6, SPAG7, USP19, CSRP2, S1PR5, MC1R, PPP1R12C, MLNR, CRB3, TFAP2C, PDGFC,
CTNNA2, IGLV1-50, MRC2, CAMTA1, C1QTNF9, POLL, MAP2K6, PSMA2, TNFSF11, KCNG1, HTRA2, MIRLET7C, MAP1A, SPG11, IRX1, SERPINB5, UBE3A, PTPRS, KDM1A, TFF1, PSPH, IL18BP, CD33, DBNL, TJP2,
EPX, PPM1K, LIMS2, KCTD6, TALDO1, RCC2, ZNF484, RHOQ, SEPTIN4, TBX4, RIMS3, GPR17, UGT1A6, CAMK2D, FURIN, AGA, ADGRG6, TEAD2, COX15, AK5, DIPK2A, PSMB7, CTXN3, CRMP1, THRSP,
PRPS1, SDR16C5, CACNG7, LIMS3, FSTL3, SUCLG1, MAGEC1, LUZP6, RAD9A, NAALAD2, COBL, ACOT1, SH3BP5, YWHAH, GPBAR1, DAPK3, PXT1, AKAP10, GIN1, FLCN, HOMER1, TXNDC9, BARX1, SLC51A, MT3,
CXCR4, ACOT2, PRPF3, ADAMTS5, MINK1, MYLK4, CLNK, SELENOI, ARMC3, OR51E1, CACNB1, CYP2C8, CLPX, INPP5B, GADD45G, KIF1B, TOE1, JAZF1, GATA2, SLC43A2, NUCLEOLIN, CCNT2, SERHL, MPP3, KCNB1,
HSPB7, PDE4B, FBXW10, S100A6, MSX1, PSMD13, CRTAC1, ENPP3, EHHADH, PLEC, GBP3, KCTD5, PATE1, CALU, RIPOR2, FOXA1, MCCC1, STAR, SDS, MAU2, HLCS, BDH1, MRPL39, OSMR, BDKRB1,
GINS3, SFRP2, CYP2C19, ISX, VANGL2, PGLYRP1, NGB, HOXB3, RASA1, TSPAN7, CEBPD, VKORC1, DCT, HRG, MTTP, HADHB, ITIH3, NEURL2, CPOX, PDE1C, SGK3, PIAS1, TRPM6, TNFRSF10B, FUCA1,
CYB5R3, KCNG3, CITED4, SMS, ETV4, HNF1A, PPAT, ATAD3A, SLC29A4, E2F3, MKNK1, KYAT1, DYNLT4, LMX1A, CDH17, ABRAXAS2, TMEM88, FYRD1, CNTN1, PSG2, TYMP, NSG2, STX6, TFIP11, LRG1,
ACVR2B, CRK, MYO18B, SOD3, PPP1R3C, KLHDC2, TLX1, TINF2, SLC8B1, MVD, CDC27, IKZF3, ERO1B, TMEM132D, IGFN1, WNT5A, LGALS13, FGF4, COX6A2, ECHDC2, OVCH1, NPY5R, CREBBP, PLIN1, PFAS,
SSB, MAP4K3, SLC39A6, JUNB, MRGPRX3, OR5AC2, RNF25, NUF2, AQP7, LDHC, PGM3, TRPV3, CAVIN1, PPIB, PANX2, CNST, AKAP9, SQSTM1, USF1, HUNK, CNIH2, AMOTL2, TRAC, SELPLG, HNRNPA1,
NHLH1, RNF112, LINGO1, SCN2B, COX11, MMP26, LHX2, FOXM1, PLCH1, EPHA6, SNW1, EIF3C, PDLIM5, HSPB3, BCAT1, PSAP, HAPLN1, CSRNP3, GORASP1, LRIT3, PGM5, ADH7, ADAMTSL3, QTRT1, IGLL1,
NAPA, DPYD, HSPB1, NEDD4L, CYP2C9, DPP9, HLA-G, CCL27, NWD1, PTGFR, TACSTD2, HSD11B1, CAMK1, PTBP2, SLC1A5, TSPAN10, AXIN1, NETO1, DUSP5, EPAS1, CYP3A4, ID2, BCAT2, GPATCH8, VGF,
CALCB, OR2D2, LITAF, RAB8A, CSNK2B, MIR17, RASSF3, LARP6, RENBP, PLA2G10, PLA2G2A, TNRC6A, FBLIM1, ASB15, IMPACT, DDAH1, FKBP1B, HACL2, MIA2, MS4A8, ACOX1, CASZ1, DNAJC5, PDCD4, MTG1,
RHOB, SLAMF8, MYL9, VCP, NPFFR1, TICAM2, OIT3, CENPB, DEFA5, CYTH1, DOCK9, KCNK10, DDN, CDC37, PITX3, SPTLC2, IFT74, KL, AKT3, BHLHE41, RPS27, F10, KCNIP4, CD276, VPS13A,
DDIT4, AFDN, CENPF, PDGFA, OAF, VGLL3, DLX5, GATAD1, NAPG, HAPLN4, TPBG, MIR22, TDG, GOLGA2, GSK3A, TPX2, IFT20, RPL7A, ACVR1B, CYS1, OLIG1, TSSK6, DNASE2B, KIF18A, SFRP1,
PTK2, TPP1, PARM1, KLRC3, GRIN2D, PRPF39, FGFRL1, SNED1, SSX1, PAAF1, NAPEPLD, PDE7A, PIK3C3, NAP1L1, MSC, BCL2A1, PINK1, STXBP5, CCL13, SELENOW, APTX, SERPINA9, GRM8, DHRS2, ETFDH,
TFE3, TGM4, RANBP1, RCVRN, OSBPL8, YOD1, RIMS2, SSTR2, ICAM2, SPAG4, SARDH, MYL10, ADGRL3, ST13, IFT140, DLGAP2, ACADVL, FNDC3A, KRT77, ITGAE, IDH3G, MID1IP1, S100P, PCSK9, NEXN,
ERBIN, RPL39L, SH3TC2, PACSIN1, DUSP1, ZIC2, E2F5, RAG1, DNAI2, ARPC3, DSE, WWC2, SLC29A2, TSLP, GAL3ST1, KLK10, ASCL2, EIF5, PLD1, ACSS3, CLIC2, CETP, PTCD2, RAB18, TPSG1,
TNFRSF8, TLX3, COIL, FGF17, NRSN1, CYP4B1, FOXA2, GTF2IRD2, RTN2, TLR5, TP53BP2, EXO1, CXCL5, STAG3, ABCG5, PLIN2, NFKBIZ, ECEL1, MINDY3, UBD, CAMK4, TIPARP, DPP8, INCENP, SHC3,
KAT5, KCNA3, STXBP1, NEO1, NAV2, GNB1, OXCT1, FRG1, CBR1, FGF9, EHD3, INPP5A, DPYSL5, IFT46, CRYBA1, NLRP3, PAX1, RAX, TLE1, GTF2I, SGCZ, FRMD3, GTF2H5, SLC2A11, MCL1,
IL5, AKR1C4, LPCAT1, CEL, ID3, DKK1, TLR1, CDYL, NPSR1, UGT1A3, IDH3A, FEZF2, ELAVL2, E2F6, ADSL, HFM1, NMB, LAMA4, RGN, SGSH, OR10K2, GPER1, ETV5, FCGRT
